# calmodulin-lysine N-methyltransferase activity

Organism: Xenopus tropicalis
Source: Gene Ontology annotations
Aspect: molecular function
Evidence codes: IBA biological aspect of ancestor; IEA electronic annotation

Catalysis of the reaction: S-adenosyl-L-methionine + calmodulin L-lysine = S-adenosyl-L-homocysteine + calmodulin N6-methyl-L-lysine.

Genes annotated directly (1):
- camkmt (calmodulin-lysine N-methyltransferase): enables, IEA; IBA

Identifier: GO:0018025
Parent terms: is a protein-lysine N-methyltransferase activity
